KYSE-50
Homo sapiens, Harmonizome dataset Sanger Dependency Map Cancer Cell Line Proteomics

cell line derived from -666 (Catalogue of Somatic Mutations In Cancer)

Link: https://cellmodelpassports.sanger.ac.uk/passports/SIDM00550
Set type: cell line
Association: gene-cell line associations by differential expression of genes across cell lines
Measurement: protein expression by mass spectrometry

Higher abundance (99):
SQSTM1, NPM1, CD2BP2, BRINP2, WNK1, TPR, RFC4, ZNF384, CALCOCO2, BICD2, MAGI1, BCAS2, TXN, CCS, SLC7A1, NHSL1, PCYT1A, RAD23B, CAMKV, BCL11A, AHDC1, YWHAZ, DNAAF10, FILIP1L, PPFIBP1,
LIPH, KTN1, ISG20L2, AIMP1, ARIH2, DPY30, ITGB5, ARGLU1, TAF13, RPRD1B, RSF1, ZC3H11A, ACYP2, CHCHD1, BACC1, GJA1, PDCD4, NFATC2IP, INTS7, SPRR1B, GPATCH8, DIAPH1, COX5B, MYL6B, GM2A,
SF3A1, NKIRAS2, RNF168, ZFAND6, NDUFAB1, KRT15, ARID5B, THUMPD1, DFFA, MRPL54, SUGT1, ACIN1, ABI1, ENY2, ATP11C, PRR14, MAPK14, TATDN1, RBM8A, MED30, NFU1, CD9, RAD21, KPNA4, RBM17,
CCDC43, MRPS31, FRA10AC1, RBM27, UBXN7, CAPNS2, MGME1, CNBP, HTT, EBAG9, POLE3, STIP1, HPYR1, INIP, RABEP2, GMEB2, NDE1, CHRAC1, USP5, ERGIC3, S100A2, CHCHD6, ZNRF2, WDR55

Lower abundance (99):
ACOT13, ACSL3, AFG2A, AGO1, AK3, AKAP17A, AKR1B1, ANKZF1, AP2A2, APOO, ARF5, ATP6V0D1, BICC1, CAB39, CCDC93, CEP97, CHMP4C, CHST14, CHTF18, COQ5, CPNE2, DENND4C, DHX15, EIF2B1, ELOF1,
FAR1, GDI1, GGACT, GNB4, GPATCH3, GRAMD1C, GTF3C5, HCCS, HECTD1, HEMK2, HNRNPLL, HOOK3, KIF15, KRT9, LNPEP, MAPT, MINPP1, MSN, MTCH1, MTCH2, MTND2P3, NAE1, NARS2, NCAPH2, NCKIPSD,
NELFB, NLRP1, NOC4L, NOL4L, NUP160, NUP37, PDE12, PDE4DIP, PDHA1, PGAM5, POLR1E, POLR3C, POP7, PPIL2, PPP1CC, PRKDC, PRPF8, PYROXD2, RAB2A, RAF1, RBBP9, RBM15B, RMND5A, RPF2, RPL13A,
RPP25, RRP8, SACM1L, SCCPDH, SENP3, SIRT3, SKA2, SLC25A6, SMARCA2, SMIM20, SPATA20, SPATS2L, SPRYD4, STK39, STK4, STX18, TCN1, TEX10, TMEM192, TMEM201, TOP1, UTP15, ZC3HAV1L, ZDHHC20
